Compound: F-Amidine trifluoroacetate salt
Species: Homo sapiens
Database: Probes & Drugs

Targets (7):
- PADI1 (peptidyl arginine deiminase 1): biochemical pActivity 4.54
- PADI2 (peptidyl arginine deiminase 2): biochemical pActivity 4.29
- PADI4 (peptidyl arginine deiminase 4): biochemical pActivity 4.67; cellular pActivity 4.66
- PDE4A (phosphodiesterase 4A): biochemical pActivity 4.67
- PDE4B (phosphodiesterase 4B): biochemical pActivity 4.67
- PDE4C (phosphodiesterase 4C): biochemical pActivity 4.67
- PDE4D (phosphodiesterase 4D): biochemical pActivity 4.67
